U2-type post-spliceosomal complex
Caenorhabditis elegans, Gene Ontology annotations

A spliceosomal complex that is formed following the second splicing event and contains the spliced product, the excised intron, and three snRNPs, U5, U2 and U6.

Identifier: GO:0071021
Synonyms: major post-spliceosomal complex
Parent terms: is a U2-type spliceosomal complex; is a post-spliceosomal complex
Aspect: cellular component
Evidence codes: IBA biological aspect of ancestor

Genes annotated directly (1):
- prp-18 (Pre-mRNA-splicing factor 18): part of, IBA
